Organism: Homo sapiens
Source: Enrichr library MAGMA Drugs and Diseases
Set type: genes mapped to variants associated with a trait
Resource: https://github.com/nybell/drugsets/tree/main/DATA/GENESETS

Genes (14):
BAX, NFE2L2, MMP1, CYP3A4, CYP3A5, AR, ALDH1A1, PGR, ESR1, CYP1B1, VDR, ERG, RORC, NPSR1

Gene set: Medroxyprogesterone
